Structure: B.arpap
Species: Caenorhabditis elegans
Database: Alliance of Genome Resources curated wild-type expression
Description: post-embryonic cell of pedigree B.arpap
Identifier: WBbt:0007070
Parent terms: is a post-embryonic cell

Genes expressed here (1):
- lin-29 (C2H2-type domain-containing protein;Zinc finger transcription factor lin-29): (Nematoda Life Stage, immunohistochemistry) PMID:9986728
